MP_SPONTANEOUS_CHROMOSOME_BREAKAGE
Mus musculus, MSigDB 2026.2.Mm, Mammalian Phenotype Ontology

chromosome breakage due to inherent instability of chromosomes

Exact source: MP:0004029

Members (29):
Parp2, Rag1, Mcm4, Fanci, Cops5, Mdc1, Fancc, Sirt6, Fancg, Abraxas1, Trp53bp1, Ccp110, Atm, Fen1, Mcm9, Recql, Xrcc4, Mcm8, Lrguk, Rev3l, Fanca, Trp53, Rnf8, Lig4, Neil2,
Nhej1, Pold3, Atr, Myc
